Gene set: Stupor
Species: Homo sapiens
Database: Harmonizome dataset CTD Gene-Disease Associations
Link: http://ctdbase.org/detail.go?type=disease&acc=MESH:D053608
Set type: disease
Association: gene-disease associations by manual literature curation
Measurement: association by literature curation

Genes (99):
TRH, TNF, CYP3A4, CAT, ABCB1, MAPK1, DRD2, CYP2D6, PENK, FOS, CRH, BAX, MAPK3, BDNF, CASP3, GSK3B, SLC22A2, HTR2C, DRD1, GAD1, TAC1, PRL, IL6, GABRA1, BCL2,
ACHE, NPY, CYP1A2, MAPK8, JUN, RELA, GABRG2, GFAP, IL1A, CREB1, IL1B, JUNB, NOS2, CYP2C19, GABRD, ALDH1A1, ABCG2, ST13, POR, PDYN, HMGCS1, EGR1, ICAM1, REM2, GABRA2,
CYP2E1, ABCC4, AKT1, SLC2A3, CES2, SREBF2, HTR1A, NFKB1, KCNH2, SOD2, TH, GDPD3, GABRB2, GSTP1, NR1I2, CCK, TP53, AADAT, GABRA4, MAPK14, AGT, CYP2C9, NEFH, POMC, CREM,
ADORA2A, CXCL8, MSMO1, UGT2B17, GRIN2A, GOT2, GRIN2B, FER, TAGLN, FOSB, NGF, AVP, NR3C1, TEX261, NR0B2, SERPINA3, DEPP1, TLR4, WIPI1, GRIA2, MLX, SREBF1, TNFSF11, GRIN1
